Organism: Homo sapiens
Source: miEAA, miRTarBase mature

microRNAs (71):
hsa-miR-377-5p, hsa-miR-548f-3p, hsa-miR-661, hsa-miR-4311, hsa-miR-6840-3p, hsa-miR-3919, hsa-miR-766-3p, hsa-miR-6512-3p, hsa-miR-1273h-3p, hsa-miR-548e-3p, hsa-let-7g-3p, hsa-miR-25-5p, hsa-miR-520d-5p, hsa-miR-5093, hsa-let-7a-2-3p, hsa-miR-6086, hsa-miR-4496, hsa-miR-548a-3p, hsa-miR-137-3p, hsa-miR-508-3p, hsa-miR-4534, hsa-miR-548az-3p, hsa-miR-4306, hsa-miR-1285-3p, hsa-miR-548ar-3p,
hsa-miR-658, hsa-miR-8081, hsa-let-7c-3p, hsa-miR-6500-3p, hsa-miR-4644, hsa-miR-5192, hsa-miR-3678-3p, hsa-miR-6823-3p, hsa-miR-6890-3p, hsa-miR-6516-5p, hsa-miR-6860, hsa-miR-8082, hsa-miR-6849-3p, hsa-miR-18a-3p, hsa-miR-493-5p, hsa-miR-92a-3p, hsa-miR-2467-3p, hsa-miR-5089-5p, hsa-miR-367-3p, hsa-miR-4463, hsa-miR-34b-3p, hsa-miR-3187-5p, hsa-miR-25-3p, hsa-miR-612, hsa-miR-151a-3p,
hsa-miR-32-5p, hsa-miR-1243, hsa-miR-3123, hsa-miR-196a-3p, hsa-miR-4771, hsa-miR-3166, hsa-miR-4790-3p, hsa-miR-4695-5p, hsa-miR-4499, hsa-miR-939-3p, hsa-miR-455-3p, hsa-miR-3614-5p, hsa-miR-8070, hsa-miR-363-3p, hsa-miR-5189-5p, hsa-miR-4290, hsa-miR-6720-5p, hsa-miR-524-5p, hsa-miR-185-5p, hsa-miR-92b-3p, hsa-miR-2114-3p

microRNA set: MRPS21
